Phenotype: Bilateral radial aplasia
Species: Homo sapiens
Database: Human Phenotype Ontology gene annotations
Description: Missing radius bone on both sides associated with congenital failure of development.
Identifier: HP:0004977
Synonyms: Bilateral absence of radius
Parent terms: is a Absent radius

Genes with this phenotype in their diseases (3):
- FANCB (FA complementation group B): Fanconi anemia complementation group B (OMIM:300514, 5/6)
- RBM8A (RNA binding motif protein 8A): thrombocytopenia-absent radius syndrome (OMIM:274000, 67/67)
- SF3B4 (splicing factor 3b subunit 4): Nager acrofacial dysostosis (OMIM:154400, 1/1)
